Organism: Homo sapiens
Source: MSigDB 2026.2.Hs, GO biological process

Members (8):
ERLEC1, GPAA1, KDELR1, KDELR2, KDELR3, OS9, PDIA2, RER1

Gene set: GOBP_PROTEIN_RETENTION_IN_ER_LUMEN
protein retention in ER lumen
Exact source: GO:0006621
